Q7YU17 (part 2 of 2)
Drosophila melanogaster, GTRD 18.06

Method: at least one ChIP-seq meta-cluster of the factor in the promoter, -1000 to +100 bp from the transcription start site

Bound genes, continued:
lin-28, eff, Smyd5, CG7841, mt:tRNA:N, tRNA:iMet-CAT-1-4, FucTA, lncRNA:CR44339, ftz-f1, arm, Pat1, Rx, Prp5, CG8323, CG5938, CG17816, mir-954, sim, COX6B, esn, cuff, Atox1, CG33272, CG5267, Tmem63,
lncRNA:CR45561, CG14005, sordd1, RpLP0-like, Cdk8, Nrg, CG43693, Oseg1, Ald1, cact, Dsp1, SpdS, sra, ND-20, CG15880, conv, pyd, dlg1, ptc, Polr1D, CG34253, SH3PX1, aurB, CG12849, mir-967,
GstD4, asRNA:CR44165, CG17977, FBgn0266526, asRNA:CR45908, DIP-beta, retn, scaRNA:MeU2-C41, RpL38, CG16965, Vha26, CG32022, CG41128, CG14657, p47, NaPi-III, CG15743, p115, CG8026, CG43954, sno, Hap40, Pez, Lim3, lin-52,
Obp83g, BubR1, tum, CG34223, snoRNA:Me18S-C1366, RpS24, caup, snoRNA:Dek-a, aop, lncRNA:CR44092, CG7881, lncRNA:CR44518, CG13287, mRpL11, CG3604, CG45544, CG1632, lncRNA:CR44725, yellow-e3, Cpes, tal-3A, Nipsnap, Mgat2, GABA-B-R2, lmd,
CG12096, CG4806, BTBD9, Oatp58Dc, alpha-Man-Ib, VhaM9.7-a, CG43293, Cyp6a22, CtsL4, CG3568, Sec31, Dus1, CG6865, asRNA:CR43637, Ak2, CG9281, lncRNA:CR43604, CycD, Syt7, KLHL18, Kdm2, cher, tRNA:Gly-GCC-1-5, ATPsyndelta, CG9926,
Sap-r, asRNA:CR43957, PolD1, SkpC, imd, wun, Nup153, Fmr1, CG3430, lncRNA:CR45223, EndoA, CG6650, CG1146, Def, Oamb, Ugt49B2, tRNA:Gln-CTG-2-5, CG14502, lncRNA:CR46113, fne, mRpL22, CG1316, lncRNA:CR44782, lncRNA:CR44775, Rbbp5,
lncRNA:CR45936, Dap160, bab2, lncRNA:CR43260, jar, CG7824, snoRNA:Or-CD8, stan, toc, CG12728, CG9902, eIF3h, BobA, CG15459, Nubpl, lncRNA:CR45303, CG44623, CG42729, NHP2, CG10710, Rassf, Fer2LCH, HUWE1, CG5466, Cul4,
CG12104, CG13623, Swt1, CG34168, mei-P26, mRpL24, Cdk1, lncRNA:CR46057, Dh44, Flo2, elg1, CG12986, CG9706, lncRNA:CR44189, Rab3-GAP, Nepl17, CtsF, inc, Hmgs, Corin, CrebA, CPT2, CG8642, Nap1, lncRNA:CR45276,
tin, vig, asRNA:CR43466, CG15027, Dysb, atos, DIP-epsilon, mir-280, CG11089, vib, CG32219, CG7271, orb, Tob, slbo, Sirt4, Syx17, tRNA:Gly-TCC-1-1, Prosbeta5, Dph4, CG32264, CG1571, mt:ATPase8, tRNA:Glu-CTC-2-3, lawc,
CG32573, E2f2, LanB1, CG13601, mt:tRNA:Glu-TTC, l(1)sc, pds5, CG34231, mt:tRNA:Ala-TGC, Hsp68, CycC, CG30122, CG1958, Mos, PNUTS, wfs1, mle, snoRNA:Me28S-A1322, asRNA:CR43467, asRNA:CR45789, Gr57a, Cerk, Orp8, Sry-delta, r-l,
Vm26Ab, Rpp30, Rpn10, CG6329, Top3alpha, CG15445, GV1, abd-A, usp, lncRNA:CR45887, ClC-c, CG42747, kappaB-Ras, CG9416, slgA, OtopLa, Mcm7, CG7879, tey, Vps36, Ddx1, Jarid2, asRNA:CR44989, Ctr9, gbb,
CG11294, gcm, lncRNA:CR43704, Ho, Rhau, CG5167, CG12084, CG43702, mir-4968, CG11951, lncRNA:CR44263, CG43054, CG2269, Mst84Db, CG10098, Ntmt, egh, Chd1, CG30002, gammaSnap1, CG5002, CG13380, CG6254, Hsl, CG5516,
CG18599, Atg5, CG4287, RluA-1, Galphai, CG11109, pho, CG9483, CG15387, CG34015, Osi12, regucalcin, CG6149, pad, vtd, tou, lncRNA:CR43929, Cyp313b1, CG16736, FBgn0029082, Rpn13, snoRNA:U49:66Da, spri, CG6136, SREBP,
CG14246, CG9855, Arl4, lncRNA:CR45435, lncRNA:CR43856, Cyp4p3, Srp72, frma, Drsl6, knon, CG33181, CSN4, rhea, dpn, Patsas, CG8298, CG5854, Septin1, shi, Scm, fus, snoRNA:229, lncRNA:CR31840, lncRNA:CR45563, asRNA:CR46104,
CG9784, lncRNA:CR44608, CG1785, mio, dib, Prat2, lncRNA:CR43951, RpS20, CG40191, Hus1-like, RpL35A, CG4970, CG7546, tRNA:Met-CAT-1-2, SMC2, scaRNA:MeU5-G38, Uhg4, Alh, Taf12, enok, msl-2, snoRNA:Psi28S-1135b, Poc1, CG42663, FBgn0044510,
lncRNA:CR45054, MFS10, CG7296, oc, sano, Elovl7, Send2, Art4, Src42A, CG34250, TppII, FBgn0029899, Wnt4, spab, CG13293, tal-2A, Pdss2, DNAlig1, Usp2, CG3655, Gclc, ovo, tRNA:Ala-AGC-2-11, koi, asRNA:CR45828,
asRNA:CR44843, sba, Dp1, CG14107, E(spl)malpha-BFM, lncRNA:CR45724, lncRNA:CR44470, CG5149, Mulk, lncRNA:CR45559, nes, CG6231, CG14803, Act42A, CG11444, Cep135, lncRNA:CR44937, tRNA:Asp-GTC-1-4, Pex6, Ino80, snoRNA:Me28S-A3407a, ND-19, CG14990, Usp10, Tk,
CG18547, Dera, Arfrp1, rudhira, jub, Abp1, CG4382, ry, exu, TMEM216, CG17598, rempA, asRNA:CR45620, Hand, CG1628, Strica, Ac13E, lncRNA:CR44317, CG17163, CG4210, CG6282, Hpd, CG10431, CG5151, Edg78E,
CG1504, Sin3A, CG5886, eIF2Bdelta, Uhg5, exd, U4-U6-60K, Hr39, phu, heix, Spt6, CG13339, lncRNA:CR44103, Ppcs, mir-124, Ube3a, tRNA:Thr-AGT-1-4, CG46312, RpL10Aa, CG2111, ari-1, Pde11, CG42504, CR43309, CG9018,
RAF2, CG7430, Optix, asRNA:CR46048, lncRNA:CR44895, y, Gld, CG43901, jvl, chn, CG13653, mir-8, lncRNA:CR45311, CG11356, Smu1, CG6583, Tfb1, CG7544, Ac76E, Sdb, CG34007, lncRNA:CR44759, dod, CG6961, bbx,
CG12402, lncRNA:CR34024, Sfxn1-3, CG17544, FBgn0003328, CG12301, Tusp, asRNA:CR45479, CG9406, CG7728, tRNA:Ile-AAT-1-5, kis, mei-38, Mco1, Rfx, jing, tRNA:Arg-ACG-1-4, pre-mod(mdg4)-AE, lncRNA:CR32385, LManI, Myo10A, Deaf1, Ubr3, Mvd, CG5773,
Mkrn1, Spred, Pbp95, Irp-1B, l(2)gd1, CG13332, jim, kek1, CG2865, dpp, PPO3, chm, Ufm1, CG1640, CG9747, CG11178, CG33465, Erasp, PolE1, AkhR, CG13228, Prp16, CG11134, snoRNA:Me28S-U2134b, snoRNA:Me18S-U1356b,
ytr, HEATR2, CR43217, Or67b, Gpo1, ema, CG4619, CG43195, CG33096, kmr, sloth2, Agpat3, CG3021, corto, mod, dlp, Zip102B, CG6621, mir-4918, Utx, CG42613, CG10026, Rcd7, CG8321, CG31800,
CG3909, Vps50, ara, CG17646, Ripalpha, Kr-h1, hng2, mfas, put, ftz, ERp44, COX7B, lncRNA:CR45593, Lmpt, Cpr60D, Polr3C, Naa20B, mt:tRNA:Pro-TGG, CG9503, CG4036, hkb, fz3, CG14411, Actn, aru,
Cand1, CG9117, lncRNA:CR45180, dome, Rtf1, CG6833, Nepl4, zpg, zfh1, dnk, PyK, CG16787, bsf, bocks, CG16986, Rbp1-like, CG11378, sug, Nnf1a, CG9062, laza, CG1701, CG14414, Vav, p24-1,
Notum, CG32263, CG9986, tai, Pfrx, Ptr, Xe7, CG46281, sp3, repo, RpLP2, CG34179, shep, CG31122, lncRNA:CR45308, RpS16, lncRNA:CR32773, CG11322, CycG, nero, Acsx3, CASK, CG10864, not, Cys,
Hr96, CG8468, lncRNA:CR45480, Dscam1, CG12608, CG13000, CG3808, GluClalpha, CG3368, Polr3A, Hira, CG5196, 4E-T, AspRS-m, ATPsynG, Unc-115a, CG9410, CG12375, CG6443, CG32267, scw, Hmgcr, CG31145, CG1421, CG2875,
CG9863, san, Muc12Ea, CG10462, CG7382, CG10602, CG6299, CG6847, Fer3, Adsl, schlank, hyx, CG4278, hwt, lost, mRpL9, lncRNA:CR44970, Elba1, CtBP, cv, CG10663, CG42375, Syn2, CG34184, Mnt,
CG43725, RpLP1, Slimp, CG43845, Polr2I, CG42763, MED1, MRP, Trf2, CG10576, CG6928, CG3356, CG45099, FBgn0027885, rictor, TTLL12, lncRNA:CR45354, Mdr49, Tl, CG17625, lncRNA:CR44486, CG14408, CG5715, eco, ey,
tRNA:Tyr-GTA-1-3, esc, Tdc1, THADA, CG2201, dUTPase, QIL1, mtSSB, CG1924, Septin5, CG11737, jp, RpL35, Manf, Zn72D, mRpS7, Non3, Nf-YC, RpS27, CG45062, AcCoAS, CG5953, Mrm2, l(1)G0320, trbd,
BOD1, pum, lncRNA:CR45153, CG18659, lncRNA:CR44392, asRNA:CR43463, cactin, AhcyL1, CG7600, lncRNA:CR43985, snoRNA:Me28S-C3351, snRNA:U5:23D, HIPP1, FBgn0259700, Sms, snRNA:U5:14B, CG14220, Zcchc7, FBgn0036999, if, FBgn0086031, CG43638, CG2972, r2d2, Eaf6,
snoRNA:Psi18S-1377b, lncRNA:CR45919, Doa, zld, CG8281, CG11655, asRNA:CR44592, lncRNA:CR44665, CG2656, RpS27A, CG14200, SmB, nrm, Ctu2, Hakai, amos, CG1360, CG17271, PAN2, CG15239, RpL21, CycT, Ugt302K1, GXIVsPLA2, mge,
FBgn0035707, Klp31E, RpL27, lncRNA:CR44997, betaCOP, FBgn0086082, lncRNA:CR44073, melt, daw, CG7120, CG34224, Acadvl, stil, asRNA:CR43866, AGO1, CG10903, ppl, mus301, l(3)76BDm, CG31776, Mybbp1A, CG31729, tRNA:Lys-CTT-1-5, insb, capt,
ck, CG11069, Ret, RpL7, crok, cdm, Gclm, Prp6, Dref, asl, Ubx, mIF2, scyl, fwd, wdn, hbn, snoRNA:Psi18S-1086, Usp8, RNASEK, CG1910, CG8312, CG2991, Polr2A, Sgf29, DptA,
lncRNA:CR45587, FBgn0033356, btd, lncRNA:CR44276, prtp, bon, mthl1, ifc, CG43736, Tbc1d22, lncRNA:CR45610, CG17385, maf-S, Gp210, CYLD, Dhc36C, Pkc53E, Ugt316A1, Phb2, Anp, unc-4, boi, RpS15, CG43449, whd,
Nup98-96, Spn42De, CG34164, lncRNA:CR44126, asRNA:CR45366, pes, CG17652, mth, lncRNA:CR44900, Pka-C1, path, nocte, levy, SsRbeta, FBgn0263740, CG11044, Nrk, SkpB, lncRNA:CR44813, mRpL45, IPIP, CG44270, CG8097, Nox, eRF3,
sqz, slmb, pbl, CG10175, CG33468, CG13928, mt:tRNA:Cys-GCA, CG44000, mask, Atx2, NP15.6, Gel, lncRNA:CR44679, Ucp4A, drn, ORMDL, CG4511, snoRNA:snR38:54Ec, ball, Pdhb, eIF4H1, CG17264, CG32486, Gk1, DAAM,
tRNA:Ala-AGC-2-3, Non2, CG8191, fs(1)N, asRNA:CR45028, dock, ind, HP5, FBgn0022772, rdgBbeta, Sr-CII, CG44001, hh, CG9875, Best2, CG45116, CG2162, asRNA:CR44035, lncRNA:CR43289, NK7.1, CG4645, nxf4, SP1173, CG4362, CG14860,
DIP1, sff, Inx3, lncRNA:CR44697, ssp3, CG14947, RpL40, Chrac-14, COX4, tRNA:Gly-GCC-1-13, lncRNA:CR43434, lncRNA:roX2, PPP1R15, Tet, Glo1, asRNA:CR44293, Gmap, Nadsyn, l(2)gl, Abl, CG7453, lncRNA:CR45598, danr, PIG-C, spn-B,
Max, CG33170, CG8176, CG30380, CG33253, D1, Usp16-45, sowah, Ca-Ma2d, pio, CG40470, sqh, mir-4, sli, CG42662, CG31344, lncRNA:CR45958, mys, Rtel1, CG17249, Fkbp59, Egfr, FBgn0052226, Zip89B, Tsp29Fb,
mRpL48, CG3191, mir-4974, Ssl1, Drak, FBgn0030737, tRNA:Phe-GAA-1-7, PPP4R2r, HnRNP-K, r, GstO2, Flad1, Zasp52, Irc, AMPdeam, mir-31a, CBP, Prx3, CG7987, scramb1, Ank, asRNA:CR46005, pre-mod(mdg4)-Y, ctp, CG15083,
CG6602, S-Lap2, Cpr56F, CG15771, Impbeta11, Fbxl7, lncRNA:CR45998, lncRNA:CR46206, bbg, lncRNA:CR46215, Opa1, tei, pnut, CG30015, CG33095, wntD, GCS2alpha, Tsen34, CG11151, lab, kek3, Ptp69D, Src64B, RapGAP1, Sf3b3,
Rpn8, bru3, Set2, Pabp2, CG18094, mRpL4, LeuRS-m, CG15208, EMC3, MME1, CG31141, snoRNA:Me28S-G3081a, RpL4, Oseg5, lncRNA:CR44736, GstE11, Tim23, CG17065, CG32161, lncRNA:CR45216, Hsp70Ba, prod, Prp39, Stip1, Fib,
CG2765, lncRNA:CR44831, kud, Ir52b, Df31, CG10417, Atg18b, apt, CG17724, CG5254, CG4338, SCCRO4, rdgC, Sec3, Xpac, CG7183, Gr66a, AP-1mu, Pus1, MFS9, sncRNA:128, Pex3, Bap60, CG31103, lolal,
CG46307, lncRNA:CR32218, CG3061, CG8249, Sox21b, CG45122, tRNA:Val-AAC-2-2, CG7458, TfAP-2, CG18787, CG11050, Ric, disco-r, lncRNA:CR46095, CG17754, CG2909, bgm, w, CG7912, RPA1, trbl, RpL22, rasp, CG8012, Cby,
Ac78C, lncRNA:CR40053, Hdc, CG13148, da, CG34288, asRNA:CR43425, mir-9382, TwdlG, jb, l(1)G0004, CG31268, CG42788, CG6073, puml, CG13692, NANS, Rap1, CG43116, MsR1, CG7322, Ahcy, Osi8, Tep4, tRNA:Leu-CAG-1-5,
CG11085, tmod, pre-lola-G, Epp, Meltrin, CG12236, CG32856, hiw, phtf, asRNA:CR44224, fu, CG14591, Rac2, CG42762, tadr, sisA, Dredd, Myo61F, scrib, CG33307, CheB93b, Chc, jagn, alc, snoRNA:Psi28S-291,
lncRNA:CR45478, lncRNA:CR45939, snoRNA:hts-a, Pdk, peb, CG8243, Usp39, CG11790, CG13255, Ercc1, Cdc14, Vps24, Bug22, CG7536, lncRNA:CR45956, Bx42, Tig, Ir51b, CG34452, CG6592, CG12782, Phae1, Fbxo42, CG2004, atl,
snoRNA:Psi18S-1295, Mlc-c, lncRNA:CR45274, E(bx), CG1806, Opbp, CG32590, Spec2, lncRNA:CR45166, asRNA:CR46194, HPS4, CG11808, RpL30, Afti, ref(2)P, Mgstl, stet, Alk, lncRNA:CR45438, ave, lncRNA:CR44448, hppy, Clk, CG14505, CG6800,
CG30105, lncRNA:CR44590, Kat60, mthl14, Mtmr6, elav, Trm7-32, PAN3, Ran, asRNA:CR45518, Rich, UQCR-C1, lncRNA:CR43274, lncRNA:CR44036, mus312, CG32091, lncRNA:CR44933, ph-d, CG1273, porin, Sar1, CG18011, crq, TTLL4A, CG13876,
Cpsf160, lncRNA:CR45059, Kua, Pgd, U2af38, CG43071, snoRNA:Psi28S-2626, H15, CG10479, geko, CNT2, CG9839, Lrt, mrva, lncRNA:CR44531, CG7914, tRNA:Gln-TTG-2-1, CG2924, Rap2l, CG5721, lgs, IntS12, Mlf, CG9626, Drep2,
ago, CG7394, Gbeta13F, Asap, Sgs5bis, lncRNA:CR46148, snoRNA:U27:54Eb, Kdm4B, Chchd2, fd19B, Rs1, asRNA:CR45042, CG1698, Kul, Chd3, CG31999, spir, CG33155, CG2182, RpL36A, CG13312, CG11191, endos, asRNA:CR43430, snoRNA:291,
kuk, Mgat4a, CG30394, CG3847, CG14757, CG31743, Golgin97, tbrd-3, CG7182, Moe, Tsp96F, Mabi, UQCR-14, snRNA:U2:38ABa, lncRNA:CR44272, Mvl, dnr1, Rab18, asRNA:CR44841, Taf6, nxf2, CG11714, CG8907, cl, cyst,
CG13606, REPTOR, CG42404, prd1, Lrch, Bap55, 5-HT7, PIG-A, Gfat2, mew, Glg1, CG14427, CG10543, CG13202, ush, CG31886, CG14185, NUCB1, Rab27, CG32066, lncRNA:CR44041, SMSr, lbe, insv, FLASH,
CG16974, px, Snoo, Naa15-16, CG6244, Cyfip, Smyd4-4, lncRNA:CR43928, Reg-2, ACC, mir-9377, Tgi, mir-5, Tailor, toy, Vamp7, lncRNA:yar, asRNA:CR44182, tub, CG32195, CG34213, asRNA:CR45132, gdl-ORF39, CG15022, Pc,
lncRNA:CR43849, lncRNA:CR45918, Npl4, Lpt, jbug, Rop, lola, Dmtn, Pka-C3, CG11263, Syx13, Nemp, Spt7, CG31125, Ugt302E1, CG2218, ham, en, Vps51, her, Pex16, Rbf2, dyl, mir-4962, ms(3)K81,
side-V, CG33169, kra, miple2, meigo, asRNA:CR44351, CG45085, CG42724, Prat, twz, mir-4914, pre-mod(mdg4)-V, ras, Kebab, Rpt6, lncRNA:CR44889, CG43188, sens, lncRNA:CR44853, Cad88C, CG16758, asRNA:CR45126, Desat1, Nup358, ems,
FBgn0028993, eEF1delta, RpS19a, snoRNA:Me18S-A469, vnd, uif, Ing3, ND-B8, fog, lncRNA:CR44539, tRNA:Ser-CGA-1-1, lncRNA:CR44833, net, UbcE2M, metro, sgg, eRF1, Cks30A, Pop1, Elp2, CG31342, kappaTry, Imp, lncRNA:CR44562, CG33116,
Picot, Nost, Nek2, Ccm3, CG1486, CG1607, Dph2, lncRNA:CR44654, CG30120, Sox21a, FBgn0050497, CG15628, SLIRP2, chas, CG8272, Sh3beta, CG6966, GLaz, Madm, dpr4, GlcT, CG15059, lncRNA:CR43927, Pdp, CG31516,
Elba3, D19B, CG10336, Uhg8, Tsp, Ppa, Taf13, mRpS29, alpha-Est1, tRNA:Ser-CGA-1-4, CG34313, CG2926, Pkn, snoRNA:Me18S-C1831, CG2017, arr, CG3650, snRNA:U4:25F, lncRNA:CR45509, CG33476, sog, asRNA:CR45143, IntS14, vig2, CG6765,
CG11710, lncRNA:CR42651, Prx5, CG7550, SelG, cup, CG8079, CG42307, Hml, SLC22A, CG7997, asRNA:CR45909, inaC, Lztr1, RhoGEF2, Fsn, wor, Fnta, rad50, CG17841, lncRNA:CR44766, CG34277, mir-1, lncRNA:CR45181, lncRNA:CR32027,
RhoGAP68F, bard, pasi2, Nep1, mxt, CR14798, lncRNA:CR44222, CG6340, tRNA:Trp-CCA-2-6, lncRNA:CR44495, CAH8, CG6333, CG4074, snoRNA:Psi28S-3308, dpy, CR11023, Lhr, Tango14, CG12106, FBgn0021818, RpS15Aa, CG15701, CG8031, CG44286, snoRNA:Me28S-G3255a,
snoRNA:CG32479-b, CG10674, Pfdn6, Tdg, P5cr-2, CG8927, CG30479, CG3552, CD98hc, CG30503, Cpr47Ef, CG14968, CG15347, CG17002, CG12025, SmD3, su(w[a]), Adar, CG15514, Nop17l, CG18130, CG16717, Vps26, modSP, CG2321,
CG6701, CG43069, Mocs2B, CG15382, FBXO11, BRWD3, RNaseX25, Wnt10, Hs2st, Sema1b, Bcat, Megf8, MBD-like, Nup44A, CG33331, bib, apolpp, arx, CG4942, Jhbp2, Cyp310a1, nab, RpS6, CG14937, CG30403,
CG14710, mIF3, mir-315, asRNA:CR43481, HDAC6, Dbct, Klp64D, Miro, CG10486, FBgn0037636, ppk13, nub, CLIP-190, CG32982, pav, shv, Grp170, CG15011, CysRS-m, Mgtor, CG15923, CG3792, Lpin, CG9269, onecut,
CG14891, Ibf2, Ada2b, CG4960, CG9643, Prx6b, CG11357, msl-3, shtd, CG6843, roq, CG13531, lncRNA:CR43617, CG7387, lncRNA:CR45899, lncRNA:CR44023, Hipk, mir-6-2, pygo, MED22, Cad99C, CG1324, hd, Cyp313a3, BORCS6,
sol, CG4991, Kpc2, Arf1, sncRNA:641, Hr4, CG10584, CG14650, snoRNA:Psi18S-1275, lncRNA:CR44814, Pus7, Sema2a, Bsg, CG15142, dup, CG32425, stumps, CG43389, HipHop, rept, Fs, lmgA, Ac3, IscU, Psc,
car, Ama, lncRNA:CR44803, cana, CG31832, Atg3, kek2, CG12744, CG11586, zormin, CG31347, CG6345, BicD, shn, Rpn9, snoRNA:Me28S-A1666a, CG9095, Nurf-38, Clic, CG31007, ox, Men-b, eIF3a, lncRNA:CR44931, lncRNA:CR45361,
RpL32, Svil, EMC1, MSBP, Agpat1, mRpL13, Socs16D, CG33791, roh, Kank, bsk, 5-HT2A, lncRNA:CR44564, Eaf, stai, GAPsec, tutl, lncRNA:CR45157, sncRNA:CR43603, MESR6, CG17486, CG31301, mRpL40, CG3679, CG11892,
Fkbp12, brp, CG33233, asRNA:CR45955, SecS, grp, Taf9, CG3708, Prp3, Tnks, mwh, CG3894, sca, Syx18, CG5376, CG12194, CG2246, lncRNA:CR33987, mav, Unr, ppk24, eIF3f1, Mef2, CG31388, Actn3,
CG16995, CG10984, lncRNA:CR44904, sbb, lncRNA:CR46098, aos, CG11523, CG4294, Gycbeta100B, shakB, Atg8b, CG5068, CG6144, Vsx2, pod1, mrn, lncRNA:CR45700, CG12177, CngA, CG4766, Gyc76C, cort, Art7, CG34348, pb,
Gyf, CG32318, CG13048, CG13564, Gr64f, Btk, PsGEF, asRNA:CR45009, mt:tRNA:Arg-TCG, CG14292, Galphas, mip120, CG4617, CG42327, eag, alphaCOP, lncRNA:CR43717, AP-1-2beta, CG4983, VGAT, Poxn, CG45075, CG6569, snoRNA:Psi28S-2566, Rpt3,
CG18809, tej, CG9171, PheRS-m, mspo, hang, Yp2, Ns2, Dtg, Spn100A, MAGE, Acat1, CG5445, CG6051, ac, Nup93-2, snoRNA:Me28S-U2134a, Gp93, bun, RpS2, Gbs-70E, CG11369, cni, nesd, nkd,
CG14395, mir-4910, Rad60, tRNA:Ile-AAT-1-4, CG10038, CrebB, udd, Ip259, CG13587, Alp4, RpL14, cert, Tsp42Ee, wda, FASN1, Tm1, CG15706, asRNA:CR44850, CG45087, lncRNA:CR45359, Syx16, for, TRAM, fru, CG33203,
CG11110, Irk1, lncRNA:CR44845, Ser, sage, akirin, CG8300, CHES-1-like, Hey, mir-286, snoRNA:SC35-a, CG8043, tRNA:Asn-GTT-1-3, Trmt112, dhd, lncRNA:CR42767, bigmax, sad, lncRNA:CR44458, Fas2, CG4465, Ih, tRNA:Tyr-GTA-1-2, CG8728, Prp8,
tRNA:Gly-GCC-1-6, Sur-8, U2A, Iswi, lncRNA:CR45425, Sirup, HisT, Mst36Fa, lncRNA:CR43431, Fuca, Pomp, mt:ATPase6, CG33136, Usp32, Mst85C, CG7884, Nsf2, C15, pnt, tRNA:Ala-CGC-1-1, KrT95D, seq, dtn, Spn42Dd, Tomosyn,
Acp32CD, feo, CG6664, CG40228, CG32485, vsg, CG10068, Cad74A, HHEX, Lamtor1, lncRNA:CR43423, Cortactin, mir-987, Caf1-105, CG1636, CG30495, CG45066, cv-2, lncRNA:CR44743, sigmar, Ppt1, pix, CG30062, Calr, CG17826,
Fit2, Mob2, CG11755, tsr, sll, CG34408, shot, Ack, ICA69, mRpS17, step, CG34150, Cul3, CG14441, unk, lncRNA:CR42862, lncRNA:CR45297, Orco, CG12951, grnd, beag, stops, Rhp, CG17019, Pex1,
CG12268, Mcm10, ctrip, vn, kat-60L1, RpL24-like, RpL27A, ex, Tre1, noi, Dd, Menl-1, Nrx-IV, SPoCk, barr, ckn, RNaseZ, fz4, CG5556, ND-B14.5AL, per, lncRNA:CR45586, HemK1, Zw10, lncRNA:CR44084,
Kdm3, lama, Hem, Cpr49Ac, CG2975, CG32795, Aduk, CG11030, SoYb, Upf1, Atet, Polr2E, lncRNA:CR45123, PlexB, eIF4G2, SNRPG, rpr, ND-75, CG13029, CG4646, Vkor, kek6, CG31075, Rel, eIF2D,
fw, lncRNA:CR44676, lncRNA:CR46008, Paip1, SCCRO3, CG33932, lncRNA:CR44723, wun2, CG31076, Ifrd1, NimC4, CG32040, CG8349, C1GalTA, EMC5, SppL, upSET, Cad87A, CG9168, AdipoR, lncRNA:CR34044, CG32121, rho-7, Mnn1, Sap30,
Graf, asRNA:CR43875, CG12617, fzr, alpha-Catr, CheA56a, CG12974, Hacd2, mir-1015, EMC2B, FBgn0031821, CG32024, mir-3643, CG13086, ScsbetaA, asRNA:CR45270, asRNA:CR45538, ND-51L2, FBgn0263039, Unc-76, Eip63E, CG17059, Trs20, kz, FucTB,
Fbw5, CG2126, Sumo, CG42393, CG31183, GluProRS, Sec71, rt, Su(Tpl), comm, Moca-cyp, zen2, ab, lncRNA:CR44206, HP1e, CG15914, FBgn0035987, bru2, mTerf3, CG32767, CG14069, Bet1, Gli, Fili, CG12384,
CG8960, Spn77Ba, RpL29, CG1812, Hip14, tRNA:Met-CAT-1-1, Brr2, CG7227, Fit1, lncRNA:CR44032, Dronc, Nab2, CG30461, Gmppb, Trc8, wus, skd, Obp50a, IFT46, CG32107, CG4679, CG13784, Slik, CG15412, CG18508,
Dgkepsilon, CG8617, Lsm10, GstD8, stwl, Mes2, gb, CG46315, GstE14, Ass, agt, Sys1, DnaJ-1, RpS29, lncRNA:CR45609, Adck5, Nuf2, Atg16, lncRNA:CR45400, Ae2, alien, CG4053, CG42306, CG30379, CG34263,
asRNA:CR43723, cnn, Nopp140, CG17574, CG10561, CG31717, tara, Agpat4, MnM, lark, JIL-1, Obp50d, CG5504, CG13185, p38b, Jon65Aiii, CG15876, CG5555, lncRNA:CR44732, CG14492, eIF4E6, His4r, Hsc70-3, asRNA:CR46091, CCT2,
CG9577, mt:tRNA:Lys-CTT, TAF1B, snoRNA:Or-CD11a, Fam92, mir-4977, dysf, NAAT1, lncRNA:CR44749, tll, lncRNA:CR46252, fd96Cb, Gug, mRpS24, DPCoAC, Tg, CG14667, asRNA:CR45612, CG5087, Edem2, dj-1beta, Dpm3, tRNA:Arg-TCG-2-1, CG14662, CG14252,
Ppcdc, CG5065, CG11414, HmgZ, CG13917, sro, Ance-2, snRNA:U2:14B, ppk17, Pino, Atac1, sni, CG33099, Polr1A, RpS10b, Jhbp1, ed, CG17768, Dbx, RpS17, mRpL2, Rcc1, 5-HT2B, CG34457, solo,
Ir68a, asRNA:CR43413, kay, Cypl, RpS11, JhI-21, CG15861, Mgat4b, mRpS16, Gcn2, Sardh, Vha14-1, oaf, CG31248, CG42353, Rh5, Cyp6d5, Arpc5, lncRNA:CR43918, CG1888, nanos, tRNA:Gly-GCC-1-1, CG3902, FBgn0053199, sala,
TfIIS, bowl, Fpgs1, Srg3, mir-6-1, asRNA:CR44600, CG18765, Spt3, ttm50, CG8668, Treh, asRNA:CR44982, Toll-6, RpL10, CG15534, CG15747, Osi15, okr, slp2, Sec22, CG33978, Cka, MED23, Klp98A, CG3500,
Gle1, CG8414, Top1, snRNA:U6:96Ab, PIG-K, CG8420, Cyp9f2, CG17233, lncRNA:bxd, HisCl1, Ziz, SCaMC, drpr, lncRNA:CR42794, sdk, Ephrin, CG30020, snz, Roc1a, Oda, Hrb87F, Dark, Syt14, CG42272, lncRNA:CR44070,
ASPP, mir-995, Acyp, Prosalpha4T1, lncRNA:CR43650, TfIIEalpha, Non1, lace, NKAIN, dre4, Caf1-55, vas, vg, CG14837, asRNA:CR44416, IntS2, GlyRS, CG8379, chk, daed, GstZ1, hb, pdgy, mt:ND5, Osi16,
CG3223, CG9147, Pur-alpha, CG43102, dati, PRL-1, Abcd3, bmm, Pgant9, CG9265, trr, CG46311, IntS4, CG30161, amn, nullo, nito, DCTN2-p50, CG8569, CG4951, asRNA:CR45350, ATbp, tsg, Yp1, CG6654,
Taf5, CG9288, lncRNA:CR44057, snoRNA:Psi28S-1175a, Afg3l2, CG1983, Akh, Alp12, FBgn0037645, snRNA:U4:38AB, CG5676, CG10898, Diedel, Usp15-31, CG46314, lncRNA:CR44618, mRpS30, CG11638, CG4622, CG9205, Ocho, SNF4Agamma, heph, tRNA:Lys-CTT-1-9, lbl,
CG5070, CG9795, CG40045, lncRNA:CR44594, CG14104, CG11498, CG17078, CG32944, SdhC, bcd, M6, CG5641, lncRNA:CR43899, DZIP1, asRNA:CR46071, CG11596, CG5916, CG12531, lncRNA:CR45668, Oli, CG7945, alph, Gr59a, CG10948, CG30429,
mir-4955, CG14506, snoRNA:U49:66Db, FBgn0015393, CG10209, CG15362, grn, CG30480, CG33062, Reps, CG34434, z, I-2, Taf1, lncRNA:CR44310, Wbp2, sncRNA:204, Gprk2, RpS18, CG44153, CG9003, Hsc70-1, CG30046, tRNA:Gln-CTG-1-1, Nelf-A,
lncRNA:CR44619, snoRNA:Psi28S-1837a, Or24a, Capr, Acsl, lncRNA:CR44517, GluRIB, CG8788, asRNA:CR43460, CG18269, UbcE2H, CG32579, snoRNA:Psi28S-1837c, CG8483, asRNA:CR44962, FoxL1, snoRNA:Me28S-A774b, CG5346, Ugt36A1, Bin1, lncRNA:CR45793, CG14478, Gasp, CG14223, CG4702,
Ance-5, CG9447, Amph, FBgn0001981, FBgn0028519, cos, vap, Pdcd4, FER, Lim1, CG32104, dmrt93B, lncRNA:CR45608, gammaTub37C, egl, CG8765, Doc3, side-VII, Fur1, CG7148, CG3919, bic, CG13716, Zip99C, EMC10,
br, CG11409, Pnn, CG12896, CG34384, CG15443, Slc25A46a, mt:tRNA:Val-TAC, Gmd, CG15236, hid, Ero1L, be, Shrm, eIF5, scu, Sbf, hig, mir-309, Mic26-27, Vps39, beta'COP, FBgn0260441, FBgn0086036, tty,
CG43051, na, CG11843, yin, prel, Wdr37, sloth1, me31B, EbpIII, lncRNA:CR43765, Rrp42, Best1, vir, CG15641, CG15717, yki, CG5934, CG33985, Mur82C, Jhbp3, Asx, sta, Appl, Ada3, qkr58E-2,
CG7988, Gga, lncRNA:CR44499, TP53INP, Pop5, CG5194, RagA-B, alphaKap4, CG3251, Tao, CG34214, CG43367, opa, CG13793, CG13887, IntS1, lncRNA:CR46229, RpL23, simj, mirr, CG33922, trus, Ect3, Ssb-c31a, CG13970,
CG43737, CG13742, aus, Dhc98D, CG5327, Piezo, mab-21, Jasper, mira, lncRNA:CR44464, CG6659, lncRNA:CR44420, CG5171, Srrm1, CG31715, CG1463, Evi5, pwn, CG31523, foi, a, kni, asRNA:CR45305, puc, ktub,
Boot, CG18343, CG17068, bark, Mip, Agpat2, CG5986, wge, lncRNA:CR45673, e(r), mam, Vha55, SkpD, Gpdh1, Not11, ND-MWFE, CG13323, asRNA:CR44071, GstE2, CG12713, Eip63F-1, asRNA:CR45189, Paip2, snoRNA:Psi28S-1135d, bol,
snoRNA:185, CG11247, Nha2, asRNA:CR45195, ssp5, hfp, mRpL52, RyR, ric8a, Six4, CG8745, CG11583, sbm, Np, Bet3, Slh, Ufd1, snRNA:U1:82Eb, Coq3, MFS16, Pp1-Y1, Ptip, CG5989, dve, ZnT63C,
rst, Bili, Alg3, CG10939, Irp-1A, snoRNA:Or-aca4, fz2, Rgk1, Best3, CG5866, sau, CG14434, HLH54F, snoRNA:Me28S-A774a, CG6015, CG14561, Scamp, Uhg1, wdp, tun, tRNA:Ser-TGA-1-1, CG3355, Lnpk, Sidpn, lncRNA:CR44060,
babos, tRNA:Asp-GTC-1-5, CG33332, CG42342, tRNA:Asn-GTT-1-5, CG11368, CG14641, lncRNA:CR44971, lncRNA:CR44498, lncRNA:CR45010, CG14926, klar, CG9921, lncRNA:CR44542, CG13398, caly, Hrs, SA1, cnc, Scgalpha, CG13220, Kpc1, CG34353, CG18528, slmo,
Ptp10D, CG12016, Calx, Mal-A1, Csk, Rm62, lncRNA:CR43943, CG8004, CG15715, stc, Rab10, ND-MLRQ, RanGAP, CG18259, Crk, mRpL17, CG4476, Polr1E, CG5577, dunk, Cirl, eyg, tRNA:Thr-TGT-2-2, CG3092, lncRNA:CR44233,
CG10492, lncRNA:CR44505, E(spl)m4-BFM, bin3, lncRNA:CR44593, lncRNA:CR44504, pros, CG3308, PLCXD, Sin1, CG13700, wcy, CG10139, snoRNA:Or-CD11c, prage, Naa30A, asRNA:CR44095, Kap3, CG11911, lncRNA:CR45900, CG7272, Not1, CG30159, Ent2, CG32248,
asrij, cg, CG12818, CG14322, ft, asRNA:CR45611, CG6290, Ncoa6, Ythdf, lncRNA:CR45825, Loxl2, CG7006, CG31021, MBD-R2, 5SrRNA:CR33417, Os-C, CG33941, CG12581, Pof, Uch-L5, Hsp60A, Myt1, CG33635, CG34315, BCL7-like,
CG42837, Csp, mRpL3, CG32755, CG31922, mir-276a, mib1, jigr1, hebe, VhaAC39-2, morgue, CG3038, eas, CG42798, ND-49, tRNA:Val-AAC-2-1, mir-9374, CkIIbeta, CG18418, Vajk1, Ance, Vha16-1, Rab40, lncRNA:CR43887, snoRNA:684,
Taf8, CG13766, pre-mod(mdg4)-AD, Obp56a, tRNA:Ala-CGC-1-2, rdgA, Sirt1, CG44439, Corp, CG30094, CG11367, Rac1, stmA, tra2, CG43345, betaggt-I, Vps33B, CG4020, al, Tsp86D, CG45088, CG34112, Glyat, lncRNA:CR45473, CG4678,
lncRNA:CR44463, lncRNA:CR44127, scf, Trp1, Galphao, Mpc1, Hmgcl, MYPT-75D, snoRNA:Me28S-G2173, lncRNA:CR44146, ND-PDSW, rumi, lncRNA:CR43752, nonA-l, CG17819, nerfin-1, Ncc69, ACXD, RpS30, CG31550, ATPsynE, Con, Nrt, CG1998, CG4681,
Sema1a, anchor, Mfe2, spd-2, Pif1B, RpS8, su(sable), cpo, Nedd8, pre-mod(mdg4)-AB, Dbp73D, sas, lncRNA:CR44178, CG9304, Arp6, Cks85A, kune, RpL6, CG33695, pasha, ato, Ide, hrm, CG6083, Fancd2,
Eato, sob, FBgn0285962, CG5439, Lcp1Psi, Caf1-180, blp, slam, DNaseII, CG42324, eIF2A, knrl, CG12910, CG12420, CG3880, lncRNA:CR44461, Tip60, ReepA, lncRNA:CR46337, CG11068, CG7326, heca, lncRNA:CR45355, phtm, Skp2,
lncRNA:CR44440, gwl, CG3634, hpRNA:CR18854, Tango6, Pms2, Octbeta1R, Rrp46, ebd1, CG41099, Atac2, Stat92E, tRNA:iMet-CAT-1-3, lncRNA:CR45595, FoxK, siz, CG15601, Top3beta, eEF1alpha2, CG34433, CG11125, CG14573, CG5126, CG3288, CG33700,
snoRNA:Psi18S-301, CG14762, ais, mRpS31, lncRNA:CR44769, CG7800, emp, RhoGAPp190, CG43312, asRNA:CR45891, CG34302, GstE3, hry, CG33769, srw, Mondo, Bicra, Ranbp16, CG11663
